PSMD8 (Homo sapiens): relations recorded in MSigDB transcription factor motif sets

PSMD8 has its expression controlled by MAFG; NFE2L1; YY1.